# IRX1 (iroquois homeobox 1)

Organism: Homo sapiens
Source: ChEA3 tissue library, ovary
Content: genes co-expressed with the factor in samples of this tissue

Co-expressed genes (300):
AC018442.1, KRTAP10-13P, AMELX, RP6-218J18.2, CICP11, RP11-747H12.1, RP11-97N10.1, RP11-397E7.4, MTND1P11, RP5-964H19.2, OR51H2P, ABCA17P, CH507-254M2.4, MTND4LP10, RP5-901A4.5, RP11-510M2.4, RP11-1109M24.15, SLC25A5P5, OR51F5P, ASS1P1, MED28P8, SUMO2P17, RP11-560A7.1, LGALS7, IFNL4,
KRT8P23, RP11-296P7.4, RP11-565H13.3, OSCAR, BTN1A1, FIG4, WFIKKN1, PTCRA, ZNF724, Z95704.3, EXOGP1, HARS1, RP11-419M24.5, RP11-549A6.1, MYL10, USP16, CTD-2258A20.3, RP11-807H22.5, ATRIP, CICP20, CLRN2, EEF1DP5, SLC1A7, ARL2BPP1, OR51I1,
OR2A12, OR8H1, GALNTL6, SOX10, GARIN5B, YBX1P7, OR10R3P, TEDDM1, CDH22, C6orf47, SH2D7, RP11-677O4.4, OR7E8P, RP11-140K17.2, AC006509.4, MTCO1P51, ATG2A, RAB44, THBD, RFPL3S, CALR4P, CRYAA, MARK2P6, BRWD1P3, CNGA4,
DRG1, CCDC154, RP11-333A23.2, FAM27E3, FAM90A10, P2RX6, RP3-497J21.1, EPHA1, PLEKHG7, PSTPIP1, SLC22A8, RP11-355I22.8, RP11-420H19.1, BEND3P2, FCN1, KSR2, SLC5A5, SMIM19, PPP1R21, KRTAP5-9, CNGA1, RP11-995C19.2, EEF1A1P34, WDR81, WFDC10B,
ADCY10P1, ZBTB14, AC092570.4, SLC49A3, RP1-4G17.5, SPHK1, RP11-794P6.2, MYO5BP3, SPATA31A7, RP11-241I20.1, AC002984.2, TSNARE1, BX842568.1, ZNF775, OR52I1, IGKV1D-17, CTD-2033A16.2, DUX4L27, SLC35G3, HHIPL2, CTB-95D12.1, RP11-798G7.4, KEL, CTB-88F18.2, SAXO4,
SEPTIN4, C16orf96, RP1-128M12.3, RP11-927P21.7, TUBBP8, RP5-1041C10.3, DUSP8P1, OR7E29P, GNB5, TRBV7-3, SRCIN1, CHCHD2P9, CHIC2, KRT26, RP11-546B8.1, RREB1, CTD-2521M24.10, SPDYE20P, CTD-2554C21.1, CLCN3, HDAC6, SEC11A, FKBP4P2, POU4F3, CH507-236L23.2,
CH507-338C24.2, RP11-385D13.1, PDE10A, NCF1B, KRT78, ZNF890P, MTND3P2, TMCO1, SPATA31B1P, ANAPC7, LYL1, LONRF2P1, AC104389.31, RP11-343H5.4, YRDC, GGTLC1, ZNF101P1, RP11-1023L17.1, OR2A5, RP11-49K24.9, PLEKHA7, LPIN3, PRRG2, DUSP8P2, RPL7AP33,
RP11-516A11.1, DNM1P46, KCNG4, PKNOX2, AGAP13P, OR8R1P, U51561.1, RP11-475E11.2, ERICH6B, RYR1, AC008265.2, TNK1, TAFA1, FXYD1, RPS11P1, FAM90A18, FAM90A19, ATP2B3, FAM90A8, ZBED8, ZNF320, FAM90A3, FAM90A14, LTA, FAM90A5,
FAM90A16, NPIPB4, FAM90A9, ZFYVE21, C20orf204, KIF21B, MAMLD1, FAM90A4P, VASH2, TCEANC, RP11-956A19.1, RNASE4, AC011043.2, AC011841.1, ARPP21, DEK, FA2H, CHCHD2P7, MFSD6L, TBC1D29P, TNPO1P2, RBM25, FBXW8, OR5P1P, HLA-V,
GRAMD4P8, TPMT, NKG7, USP17L18, OR51E2, MMP28, CBX3P4, RP4-728D4.3, UBXN11, FAM90A13, RP11-753G20.2, RP4-614O4.11, HOXA2, IRGM, ZFYVE19, FKBP4P8, RAB37, INTS5, WDR4, CCDC140, PGAM1P3, DNHD1, OLIG1, BCORL1, PGA3,
TOP3BP1, RP11-368J22.2, PCDHA11, IL5RA, RP11-648O15.1, RP11-84C10.1, TRPC4, CTB-1I21.2, NHERF4, MMACHC, THAP12P5, FBXL9P, RP4-583P15.14, RP11-80H18.3, PANO1, BCAM, MTND4P4, RASA4DP, OR6T1, HSPE1P5, SACK1E, MYOZ1, NRL, BMP10, DEF6,
MECOM, RP11-328C8.2, SRRD, WFDC12, SLC2A4, RP5-1121H13.1, LY6G6F, DENND2B, FAM8A6P, IGSF9, GJA3, GRM2, SPRN, HMGB1P41, USP17L24, USP17L25, USP17L26, SLC35G6, ITGAL, CIMAP1A, GPRASP3P1, FAM78B, RP11-551L14.4, IL11, TAS1R3
